Organism: Candida dubliniensis CD36
Source: Gene Ontology annotations
Aspect: biological process
Evidence codes: IEA electronic annotation

Genes annotated directly (2):
- DPB2 (DNA polymerase epsilon noncatalytic subunit): acts upstream of or within, IEA
- POL2 (DNA polymerase epsilon catalytic subunit): acts upstream of or within, IEA

GO term: CMG complex assembly
The aggregation, arrangement and bonding together of a set of components to form the CMG complex, a protein complex that contains the GINS complex, Cdc45p, and the heterohexameric MCM complex, and that is involved in unwinding DNA during replication. The process begins when additional proteins (e.g. Cdc45 and Sld3) join the loaded, inactive double MCM hexamer at replication origins, and ends when Mcm10 triggers the separation of the Mcm2-7 double hexamers, forming two active CMG complexes.
Identifier: GO:0140529
Parent terms: is a DNA replication preinitiation complex assembly; part of nuclear cell cycle DNA replication initiation
